Organism: Saccharomyces cerevisiae S288C
Source: Gene Ontology annotations
Aspect: molecular function
Evidence codes: IEA electronic annotation

Genes annotated directly (3):
- MAK3 (peptide alpha-N-acetyltransferase MAK3): enables, IEA
- NAT3 (peptide alpha-N-acetyltransferase complex B subunit NAT3): enables, IEA
- NAT5 (peptide alpha-N-acetyltransferase subunit NAT5): enables, IEA

GO term: protein N-terminal-methionine acetyltransferase activity
Catalysis of the reaction: acetyl-CoA + N-terminal L-methionyl-[protein] = CoA + H+ + N-terminal N(alpha)-acetyl-L-methionyl-[protein].
Identifier: GO:0120518
Synonyms: peptide-methionine-alpha-N-acetyltransferase activity
Parent terms: is a protein-N-terminal amino-acid acetyltransferase activity
